Organism: Dictyostelium discoideum
Source: Gene Ontology annotations
Aspect: biological process
Evidence codes: IEA electronic annotation; ISS sequence or structural similarity

Genes annotated directly (3):
- purD (phosphoribosylamine-glycine ligase): involved in, IEA
- purF (phosphoribosylpyrophosphate amidotransferase): involved in, IEA
- thfA (methylenetetrahydrofolate dehydrogenase (NAD+)): acts upstream of or within, ISS

Further genes annotated to more specific terms (4):
ada, aprt, hprT, purN

GO term: purine nucleobase biosynthetic process
The chemical reactions and pathways resulting in the formation of purine nucleobases, one of the two classes of nitrogen-containing ring compounds found in DNA and RNA, which include adenine and guanine.
Identifier: GO:0009113
Synonyms: purine base anabolism; purine base biosynthesis; purine base biosynthetic process; purine base formation; purine base synthesis
Parent terms: is a purine nucleobase metabolic process; is a nucleobase biosynthetic process; is a purine-containing compound biosynthetic process
Child terms with annotated genes: purine nucleobase salvage (3); adenine biosynthetic process (3); guanine biosynthetic process (1); hypoxanthine biosynthetic process (1)
